GO0034101 erythrocyte homeostasis
Homo sapiens, miEAA, miRWalk GO mature

microRNAs (33):
- hsa-miR-320a-3p
- hsa-miR-124-3p
- hsa-let-7c-5p
- hsa-miR-100-5p
- hsa-miR-27b-3p
- hsa-miR-148a-3p
- hsa-miR-199b-5p
- hsa-miR-92a-3p
- hsa-miR-221-3p
- hsa-let-7b-5p
- hsa-miR-30d-5p
- hsa-let-7a-5p
- hsa-miR-34a-5p
- hsa-miR-484
- hsa-miR-26b-5p
- hsa-miR-335-5p
- hsa-miR-375-3p
- hsa-miR-222-3p
- hsa-miR-30a-5p
- hsa-miR-27a-3p
- hsa-miR-26a-5p
- hsa-miR-1225-3p
- hsa-miR-16-5p
- hsa-miR-18a-3p
- hsa-miR-23b-3p
- hsa-miR-155-5p
- hsa-miR-196a-5p
- hsa-miR-128-3p
- hsa-miR-615-3p
- hsa-miR-122-5p
- hsa-miR-148b-3p
- hsa-miR-1-3p
- hsa-miR-7-5p
